LIN28A (lin-28 RNA binding posttranscriptional regulator A)
Homo sapiens, ChEA3 tissue library, cervix

Content: genes co-expressed with the factor in samples of this tissue

Co-expressed genes (300):
MRPS17P1, SAG, ZNF713, ZNF26, MCF2L2, RPS6KA5, ZNF747, ZNF506, SH2D3A, ZBTB8B, AP4S1, DRC8, SPATA17, XPNPEP3, TMEM116, TRMT9B, METTL21A, HELB, DAPK2, SERF1A, LRRC36, HINFP, ZNF793, PKD1L2, ATG10,
GPR82, NPFFR1, SLC3A1, SLC11A1, RAD51C, PLCE1, HNRNPA1P54, PLIN5, DISP2, ZNF665, CRX, HYKK, RNF125, TBCCD1, CTC-479C5.12, GABPB2, LY9, GFOD2, ZNF490, GPR157, SLC35E3, DUSP28, TIPE3, ZNF567, EFCAB11,
PCBD2, ZNF568, OPRD1, RASGRP3, TSLIG3C, C5AR1, RP11-339B9.1, YWHAQP5, SPN, ZBTB8A, MR1, SCLY, TOGARAM2, ZNF382, PABIR3, CAPS, C2orf81, TRAPPC2, CDKAL1, CARD8, DOCK8, NT5DC3, RSKR, FBXO48, HLA-DQA1,
DRAXIN, WDR31, PLXDC1, BTBD19, NMNAT1, CEP43, FGD4, ZNF527, XKR9, TSPAN10, ANKRD44, GALR1, IYD, ALPK1, CCDC30, USHBP1, LRRC57, EYS, ZNF70, PLEKHA3, MITD1, ZNF788P, A1BG, ZNF397, SLC29A4,
ALG11, IL5RA, TNFRSF9, SEC14L6, MEFV, IGHVII-30-43, TRIM13, ZNF234, TMEM105, SSTR2, RP11-44F14.1, ZNF774, ZNF844, LRRC74B, SLC24A4, ORAI2, FPR2, PGM5P2, RNFT2, ACSM2B, FAM221A, GLB1L3, FLT3LG, ZBTB3, DDX50P1,
CNKSR3, RPL29P25, DNMT3A, LIPT1, C3orf62, PEAK3, MYO9A, ZNF554, UBTFL9, ADAMTSL3, RP11-288H12.3, RP11-307A17.2, ZNF557, RHOH, ALDH2, ATCAY, AP5S1, TNFSF15, CD47, KIN, INPP5B, DPH6, KLRD1, TTC7B, THAP6,
SCYL3, PRR27, CYP3A5, CPPED1, CHRNA7, RP11-113I24.1, ZNF556, AP006285.1, AP006285.2, CHST5, VNN2, CFAP221, CORIN, RILPL2, HIF3A, CRYZL1, OSM, LYPD5, AS3MT, BCDIN3D, GTF2IRD2, ZC3H12D, RP11-503N18.5, GPALPP1, ZNF268,
TMEM192, GPR85, RPP14, AGBL2, BTBD9, MYH7B, PIK3C3, AARD, CCR4, CALCOCO2, TSLIG1, BNIP3P37, CYB5A, ARL17B, CATSPERG, KCTD19, CICP27, SLFN12L, PDGFA, SDC3, HYPK, LRRC37A9P, TNNT2, BCL2L14, GABBR2,
KCNJ3, TRIM73, VRK3, TMEM266, LINC03042, CSF3R, VAV1, AGBL4, ATP6V0D2, ZNF674, TVP23C, PGBD4, SELL, OSBPL6, ITK, ZNF430, ACBD7, MNDA, DACT3, C16orf54, CYP1A2, RP11-169L17.3, SPATA6L, REXO1L1P, PINLYP,
EFCAB12, PRKCB, PDE6A, SLC16A10, SLC7A7, ZNG1C, TNFSF13B, ZBTB25, PCDH11X, DCUN1D3, ABHD1, ZNF429, ZFP14, ATP1A4, FFAR2, CLEC7A, ZNF493, PHACTR1, REL, ZNF101, INO80C, USP4, OLA1P3, AICDA, SVOP,
CSF2RA, NKAP, CABP4, ADGRD2, RP5-1000K24.2, TMEM130, CRB1, RPLP0P2, SLC9A4, PCDHB11, LAIR1, SCARF1, RP11-43P5.1, CMB9-22P13.1, RBFOX3, RAB21, PSMD9, ZNF226, RP4-701O16.5, HRG, ZNF283, RNF115, PDE6B, KCNMB1, SNX22,
POU5F2, TMEM41B, MS4A2, FCAR, DPPA4, KLHL33, C5AR2, MANSC1, HP, RPS20P22, CCNH, CTC-539A10.7, PDE4C, CA6, RPAIN, TMEM68, C15orf40, EVI2B, SNRNP35, PARD6B, SENP2, MEIOC, ITIH5, EYA1, SCLT1
